Factor: COBLL1 (cordon-bleu WH2 repeat protein like 1)
Species: Homo sapiens
Database: GTRD 20.06
Method: at least one ChIP-seq meta-cluster of the factor in the promoter, -1000 to +100 bp from the transcription start site

Bound genes (166):
AATF AC005224.1 AC005538.1 AC023421.2 AC073842.2 ADAM15 AHSA1 AL049597.2 AL121895.2 ANKH ANO10 AP3M2 ARSA ASH2L ATF7 ATP5MK ATRX BRSK2 C1orf174 CALM1 CCDC136 CCL20 CELSR2 CHRD CNOT1
CNTNAP4 CSNK1E CWC25 CYC1 CYP4Z1 DPP9 DPYSL4 DSP EFCAB14 EIF3B ELAPOR1 ELF1 ENSG00000218561 ENSG00000224367 ENSG00000230185 ENSG00000238290 ENSG00000243024 ENSG00000247199 ENSG00000249577 ENSG00000253975 ENSG00000259786 ENSG00000268061 ENSG00000269590 ENSG00000272525 ENSG00000275630
ENSG00000279818 EPB41L5 ERRFI1 FAM76A FAM89B FBXO31 FBXO38 FIS1 FLVCR1 FRS2 GAPDH GCDH GGA1 HCP5 HERC3 HEXIM1 HOMER1 INCA1 IRGQ JRK KDM2A KICS2 KIF1C KMT2D KPTN
KRR1 KRT18P68 LINC00612 LINC01260 LINC01968 LINC01992 LOC127814295 MAN2C1 MAPK10-AS1 MAT2A MCF2 MEIS2 MIPOL1 MIR22HG MIR4638 MIR4727 MPP2 MROH6 NDUFAF1 NOSIP NPRL3 NPTX1 NUF2 OPTN PDCD11
PDLIM1 PITPNA PTGES2 PTGES2-DT PTPRG PYCR2 PZP RAB12 RALGPS2 RASA1 RC3H1 RCAN1 RCC2 RDH12 RGS5 RIC8A RN7SKP68 RN7SKP85 RN7SL93P RNF25 RPA2 RPL7P54 RPS11P1 RPS29P24 RPS3A
RYR1 SDHAF3 SECTM1 SEMA3F SIAE SLC66A1 SMC2 SMPD4 SNORA14B SNX15 SPA17 SPRR3 SPTB SRRM5 SSU72 STK36 STXBP1 TAFA3 TBC1D8 TFEC TMBIM1 TNFSF13 TRIM41 TTLL2 UBE2V1
USP16 USP47 WDR83 WDR83OS Y_RNA Z97653.1 ZFHX3-AS1 ZNF148 ZNF184 ZNF407 ZNF410 ZNF511 ZNF576 ZNF687 ZNF7 ZNG1E
